ZNF200 (zinc finger protein 200)
Homo sapiens, DoRothEA, low-confidence levels D and E

Confidence scale: A (highest, curated) to E (lowest, predicted from motifs or co-expression)

Confidence E, positive mode of regulation (251):
AAR2, ABRAXAS2, ABT1, AGGF1, APBB1IP, ASTE1, ATXN7L3B, BIN2, BRPF1, BUD13, C10orf88, C14orf119, C16orf54, C18orf21, C6orf62, CCDC71, CCNJ, CCR1, CCR2, CCR5, CD53, CDKN2AIP, CENPBD1P, CEPT1, CHAMP1,
CHD8, CIAPIN1, CLEC4A, CLP1, CNOT11, COA7, COIL, CPSF3, CSTF1, CSTF2T, CTR9, DBR1, DDX20, DDX28, DDX52, DGCR8, DNAAF2, DOLK, DTX3L, EDC3, EID2, EIF1AD, EIF4E2, EIF5, EXO5,
EXOC8, FAF2, FASTKD3, FASTKD5, FBXO38, FBXO45, FBXO5, FDXACB1, FRAT2, FZD6, GCC1, GSPT2, GTF2E1, GTF2F1, GTF3C3, GTF3C4, GTPBP8, HPS6, HYLS1, IFT70B, INTS14, KATNA1, KBTBD8, KCTD5, KIFBP,
KTI12, LCMT2, LILRA1, LINS1, LLPH, LRR1, MAD2L1BP, MAP10, MCM3, MED18, METTL18, MFAP1, MFNG, MIEF1, MIS12, MOB3A, MOCS3, MPHOSPH10, MRM2, MRPL15, MRPL44, MSANTD4, MTERF1, MTF1, MTPAP,
MUL1, MYD88, NAIF1, NAT1, NCBP2AS2, NCOA5, NIP7, NOL11, NOL9, NRAS, NUDCD2, OBI1, P2RY13, PALB2, PIGS, PLAGL2, POLR1B, POLR2D, POP1, POP4, PPP1R8, PRMT6, PSEN1, PTRH2, PUS3,
QTRT2, RAD1, RAD17, RAE1, RAMAC, RANBP6, RIOK2, RIOX1, RMP64, RNF6, RNFT1, RPL7L1, RPP14, RPP38, RPUSD2, RTL6, SEPHS2, SF3B4, SFR1, SFT2D2, SLC25A44, SLC4A1AP, SLC71A2, SMG8, SNIP1,
SPATA2, SPRTN, SRSF6, STARD7, SUPT16H, TADA2A, TBCC, TBCCD1, TBP, TBXAS1, TEX30, TFAM, TFB2M, TFIP11, TGS1, THUMPD3, TIGD6, TM2D2, TMEM186, TOE1, TPR, TRIAP1, TRIM21, TRMO, TRMT10C,
TRMT5, TRMT6, TSN, TUBB1, TWNK, TYW2, UMPS, UNC50, UTP11, UTP15, UTP23, UTP3, VCPIP1, VPS33A, WDCP, WDR3, WDR53, YTHDF2, ZBTB24, ZBTB39, ZBTB6, ZCCHC10, ZCCHC3, ZFP3, ZIK1,
ZKSCAN4, ZNF101, ZNF134, ZNF14, ZNF155, ZNF180, ZNF195, ZNF2, ZNF202, ZNF222, ZNF225, ZNF230, ZNF264, ZNF28, ZNF281, ZNF287, ZNF3, ZNF304, ZNF317, ZNF35, ZNF350, ZNF416, ZNF426, ZNF45, ZNF473,
ZNF543, ZNF547, ZNF551, ZNF557, ZNF597, ZNF613, ZNF614, ZNF622, ZNF646, ZNF669, ZNF670, ZNF689, ZNF701, ZNF75A, ZNF77, ZNF799, ZNF813, ZNF830, ZNF845, ZNF92, ZNFX1, ZSCAN16, ZSCAN25, ZSCAN29, ZSCAN32,
ZSWIM3
